OLEANOLIC ACID
Homo sapiens, DSigDB

Evidence: PubChem bioassay activity

Targets (2):
- MAP4K2 (mitogen-activated protein kinase kinase kinase kinase 2)
- TDP1 (tyrosyl-DNA phosphodiesterase 1): Potency 23.1093 uM
